microRNA family: miR-980-3p/4968-5p
Species: Drosophila melanogaster
Database: TargetScan Fly 7.2
Method: predicted from conserved seed matches in 3' UTRs; 8mer sites are usually the strongest, then 7mer-m8 and 7mer-A1

Predicted targets whose best site is 7mer-a1 (66):
Ppa, dpr11, CG6282, Diap2, beta-Spec, Reph, mxt, Chd1, Syx17, CG13594, hts, Gbs-76A, Spred, CG2258, esn, rudhira, eIF2Bdelta, stv, TrissinR, Pde9, glec, sfl, dnc, tey, CG45078,
dpy, AGO1, crol, CG46319, dpr1, CG32152, dpr6, Sema1a, gro, CG12290, Gug, mbf1, CG31221, Gbeta13F, shep, Saf-B, CG14442, milt, heca, CG46310, Tollo, CG31259, Sxl, CG16868, otk,
numb, lilli, Hipk, dao, bi, Osi21, enc, CG46311, mei-9, dve, Hph, CG42661, CG44251, BtbVII, CG42660, Aasdh

Predicted targets whose best site is 7mer-m8 (74):
inv, Cyp12d1-p, Elal, CanA-14F, Fur2, CG9886, Obp51a, CG11406, CG14478, gish, trn, Cralbp, vvl, tweek, Ptpmeg2, Phs, CG34041, Gpdh1, Ace, CG14985, hth, Upf2, Oct-TyrR, mahe, mtg,
CG30033, Cyp317a1, mwh, CG46320, Sbds, CG8586, lin-52, stx, Irk2, CG5674, fmt, CG42534, mthl1, unc-4, CG9839, Ssdp, CNBP, CARPB, dome, Elp1, CG1888, DIP-alpha, Vav, List, CG13323,
cac, CG3638, CG10589, CG2186, CG43732, Cdc14, CG15549, Diedel3, CG46317, CG46385, Peritrophin-A, CG13023, SCCRO4, Pgant2, Rbp6, CG3630, GABA-B-R3, Evi5, MRP, Cks30A, fliI, Pdp1, CG8399, btsz

Predicted targets whose best site is 8mer (27):
- Ada2b (transcriptional Adaptor 2b)
- BORCS7 (BLOC-1 related complex subunit 7)
- byn (brachyenteron)
- CanB2 (Calcineurin B2)
- CG11768 (uncharacterized protein)
- CG2269 (uncharacterized protein)
- CG2698 (uncharacterized protein)
- CG34135 (uncharacterized protein)
- CG3815 (uncharacterized protein)
- CG4074 (uncharacterized protein)
- CG46244 (uncharacterized protein)
- CG46321 (uncharacterized protein)
- CG8668 (uncharacterized protein)
- cno (canoe)
- Glut4EF (Glucose transporter 4 enhancer factor)
- inaF-B (inaF-B)
- inaF-D (inaF-D)
- jeb (jelly belly)
- jim (jim)
- Krn (Keren)
- Lar (Leukocyte-antigen-related-like)
- Mical (Molecule interacting with CasL)
- Mkp3 (Mitogen-activated protein kinase phosphatase 3)
- Nopp140 (Nopp140)
- Ptp10D (Protein tyrosine phosphatase 10D)
- Rbfox1 (RNA-binding Fox protein 1)
- sens (senseless)
